positive regulation of synapse pruning
Homo sapiens, Gene Ontology annotations

Any process that activates or increases the frequency, rate or extent of synapse pruning.

Identifier: GO:1905808
Synonyms: up regulation of synapse disassembly; up-regulation of synapse disassembly; upregulation of synapse disassembly
Parent terms: is a positive regulation of cellular component organization; is a regulation of synapse pruning
Regulates: positively regulates synapse pruning
Aspect: biological process
Evidence codes: IMP mutant phenotype

Genes annotated directly (1):
- TREM2 (triggering receptor expressed on myeloid cells 2): involved in, IMP (occurs in microglial cell) PMID:33097708
